# myosin filament

Organism: Sus scrofa
Source: Gene Ontology annotations
Aspect: cellular component
Evidence codes: IBA biological aspect of ancestor; ISS sequence or structural similarity

A supramolecular fiber containing myosin heavy chains, plus associated light chains and other proteins, in which the myosin heavy chains are arranged into a filament.

Genes annotated directly (1):
- MYH7 (myosin heavy chain 7): is active in, IBA | located in, ISS

Genes annotated directly: is active in, IBA (12):
MYH13 MYO18B MYH3 MYH7B MYH4 MYH1 MYH9 MYO18A A0A8W4FFN5 MYH8 MYH11 MYH2

Further genes annotated to more specific terms (2):
TRIM32, MYBPC3

Identifier: GO:0032982
Parent terms: is a supramolecular fiber
Child terms with annotated genes: striated muscle myosin thick filament (2); myosin II filament (1)
